Apoptosis drivers, FerrDb: gene and evidence
Organism: Homo sapiens

NHERF1: GOBP: positive regulation of apoptotic process [NHERF1 promotes Apoptosis; go]
GADD45A: GOBP: positive regulation of apoptotic process [GADD45A promotes Apoptosis; go]
POU4F1: GOBP: positive regulation of apoptotic process [POU4F1 promotes Apoptosis; go]
SHQ1: GOBP: positive regulation of apoptotic process [SHQ1 promotes Apoptosis; go]
PLEKHF1: GOBP: positive regulation of apoptotic process [PLEKHF1 promotes Apoptosis; go]
UBE2M: GOBP: positive regulation of apoptotic process [UBE2M promotes Apoptosis; go]
CTSV: GOBP: positive regulation of apoptotic process [CTSV promotes Apoptosis; go]
DAB2IP: GOBP: positive regulation of apoptotic process [DAB2IP promotes Apoptosis; go]
MAP3K11: GOBP: positive regulation of apoptotic process [MAP3K11 promotes Apoptosis; go]
BCL2L11: GOBP: positive regulation of apoptotic process [BCL2L11 promotes Apoptosis; go]
FOXO3: GOBP: positive regulation of apoptotic process [FOXO3 promotes Apoptosis; go]
CTSD: GOBP: positive regulation of apoptotic process [CTSD promotes Apoptosis; go]
FAM162A: GOBP: positive regulation of apoptotic process [FAM162A promotes Apoptosis; go]
CDKN2A: GOBP: positive regulation of apoptotic process [CDKN2A promotes Apoptosis; go]
TP53INP1: GOBP: positive regulation of apoptotic process [TP53INP1 promotes Apoptosis; go]
TLR6: GOBP: positive regulation of apoptotic process [TLR6 promotes Apoptosis; go]
RFPL1: GOBP: positive regulation of apoptotic process [RFPL1 promotes Apoptosis; go]
CDC34: GOBP: positive regulation of apoptotic process [CDC34 promotes Apoptosis; go]
ARL6IP5: GOBP: positive regulation of apoptotic process [ARL6IP5 promotes Apoptosis; go]
TXNIP: GOBP: positive regulation of apoptotic process [TXNIP promotes Apoptosis; go]
RIPK2: GOBP: positive regulation of apoptotic process [RIPK2 promotes Apoptosis; go]
CASP4: GOBP: positive regulation of apoptotic process [CASP4 promotes Apoptosis; go]
GAL: GOBP: positive regulation of apoptotic process [GAL promotes Apoptosis; go]
PAWR: GOBP: positive regulation of apoptotic process [PAWR promotes Apoptosis; go]
PTPN2: GOBP: positive regulation of apoptotic process [PTPN2 promotes Apoptosis; go]
